# cation homeostasis

Organism: Homo sapiens
Source: Harmonizome dataset GO Biological Process Annotations 2015
Set type: biological process

Any process involved in the maintenance of an internal steady state of cations within an organism or cell. (Gene Ontology, GO_0055080)

Genes (483):
TRPM8, GALR2, SLC4A4, ATP6V1E2, EDNRA, STEAP1, CNNM2, ADRA1A, RAP1GDS1, SCO2, SLC11A2, SLC9A2, PLCE1, CCL7, MCHR1, CSRP3, SLC9A4, ANXA7, TRPC1, GJA1, ERO1A, CHRNA9, FECH, RYR1, SLC30A4,
TRPV5, FXYD1, STC2, CHP1, CCL8, NEDD4L, PRKCB, PTPRC, CXCL13, TAC1, TMBIM6, ATP6V1B1, GRM1, LCN2, SLC30A8, BDH2, ATP6V0E2, HPX, DISC1, PIK3CG, VAPB, CYP4A11, ARF1, PVALB, SLC22A17,
BCAP31, APOE, SLC4A1, FKBP1A, VDR, KCNA1, ABL2, B2M, CLN5, HEPH, BDKRB2, ATP1A1, CCL1, HEXB, FBXL5, CYSLTR1, STIM2, XIAP, CYP4F12, ATP6V0A1, CUTC, CCKBR, MTF1, RGN, SLC25A28,
RIC3, STEAP4, PML, SLC4A2, SLC30A5, RAB7A, ATP6V0D1, NUBP1, FASLG, HERPUD1, KL, GRINA, GCM2, TRPC4, CXCR3, ABL1, CACNA1C, TNFSF11, GCK, EGFR, FIS1, TRPC7, TNNI3, STEAP2, TGFB1,
GRIK2, WFS1, ITGB1, DDIT3, KDR, IL2, ATP6V1G2, HFE, PLN, FKBP1B, P2RY4, SLC4A5, EDNRB, SLC11A1, PLCG2, HMOX2, KCNJ2, JAK2, PDGFRA, RXFP3, CCDC47, CACNA1F, CCR6, SLC9A3, ITPR1,
PIK3CB, NPY2R, CP, CCR5, AGTR2, DMPK, PROK2, CD52, SLC39A13, SLC39A14, CYBRD1, SCNN1G, ATP7A, ATOX1, OTC, SFXN2, SLC24A2, TRMT10A, CXCR4, AVP, HRH3, CALCA, CHERP, ABCB6, SLC4A10,
SLC4A8, MCUR1, MT1X, CLCN3, EDN2, HYAL2, EPHX2, KCNJ10, TRPM7, PRKCE, JPH4, CIB2, EPB42, FTH1, NMB, MT3, IREB2, CLN3, BAX, ELANE, KCNK3, SLC30A1, BMP6, SLC8A3, TCIRG1,
PTH1R, BCL2, TRPC6, HRH4, SLC4A9, OXT, CLN6, CA2, CXCR2, ACO1, PLA2G6, TGM2, SCNN1B, STC1, XCL1, TRPV4, GALR1, SLC9A7, SFXN5, SCNN1A, GHRL, ATP6V1D, GTF2I, CD40, SCN7A,
SLC9A5, UPK3A, PDK2, RYR2, ATP2C1, FXN, HTT, APLP2, ATP1A2, GIPR, SLC8A1, DRD2, TESMIN, ATP1A4, ABCG2, ATP6V1E1, GPR12, TMC8, LPAR3, SOD1, CCR8, BAK1, SLC25A27, TPT1, FGF2,
SYPL2, GNB1, ADM, TRIM24, RHAG, SLC40A1, ATP6V1H, DRD1, GLP1R, SLC26A3, HTR2C, CCL11, ATP1B3, SLC4A3, FAM20A, STOML2, SLC26A6, PSEN1, ATP12A, HJV, ESR1, SOD2, DRD4, ADCYAP1, CCL28,
HAMP, SMDT1, CACNB4, DRD3, PTK2B, TTPA, KEL, SLC9A1, GNG3, UTS2, FLVCR1, SLC31A2, TMEM165, AVPR1B, CYP27B1, CD24, GRIN1, LPAR1, STEAP3, CCL3, ALAS2, CHRNA10, HTR2B, TRDN, TFRC,
UTS2R, HTR2A, CRHR1, COMMD1, ATP2B4, CCR4, SLC26A4, ATP2A1, PPT1, ATP1B1, NOL3, GNA13, CUL5, MICU2, IBTK, SAA1, S1PR4, XCR1, KCNH2, SLC25A37, EDN1, SLC35G1, IMMT, CCR7, MC3R,
C5AR1, ANK2, XK, ATP7B, JPH1, CAV1, ATP6V0E1, SNCA, EDN3, ATP6V1F, LPAR2, JPH2, SLC7A8, BDKRB1, SLC4A7, SLC39A4, CD55, ATP6AP1, DLG4, HIF1A, SLC31A1, ATP6V0A2, CACNA1A, PKHD1, NMUR2,
CCR1, CCR2, TMPRSS6, ANK1, SLC39A6, ATP6V1C1, TFR2, ERFE, SLAMF8, NDFIP1, ATP6V1B2, TBXA2R, FTL, CCR3, SV2A, CFTR, PDE6B, OXTR, CASR, SLC8B1, MCOLN1, GPR6, DRD5, CYP11B2, APP,
CALB1, AQP11, MCUB, INPP4B, S1PR3, HMOX1, NEO1, ATP13A4, ATP1B2, RYR3, F2R, ATP6V0D2, CCL21, TPCN2, SCARA5, LRP6, CYP4F2, ATP6V1A, PDE6A, S1PR1, NPFF, ATP2B2, ANK3, SLC26A9, GNAT2,
P2RY1, MAFG, RAB20, SLC4A11, MT4, GPER1, ATP6V0C, RAB39A, TMEM64, P2RX7, CALCB, BTBD9, AGTR1, C5, SFXN4, KNG1, CCDC22, PTH, MYC, CCL13, MTSS1, PKD2, CDH23, ATP6V1G3, F2RL1,
ATP6V1G1, CNGB1, SLC9A6, GPR3, RMDN3, F2, TMTC2, PKD1, ITPR3, AVPR1A, CCL23, KCNA5, ATP1A3, FTHL17, SLC9A8, CALB2, S100A14, FTMT, PRKCA, CLDN16, ATP5F1B, PRKACA, MELTF, ATP6V0A4, SCO1,
AGT, CXCL12, LCK, NOX1, SLC9A9, C3AR1, PTGER3, SLC24A4, CCKAR, GDF2, C7, TMPRSS3, PRKN, ATP2A2, MT2A, SFXN3, PICALM, CCR9, CCR10, ATP4A, NPTN, CAMK2D, SFXN1, SLC46A1, CCL15,
TRPM1, CCL19, GNA15, CD38, EPAS1, OPRL1, CCL2, RHCG, TRPC5, RAB38, HCRT, PSEN2, KCNMA1, PDK4, HRC, CCL14, MICU1, ATP6V1C2, TFAP2B, LTF, MCU, ABCB7, TF, CCL5, ATP6V0B,
CLIC4, TACR1, JPH3, C1QTNF1, CAV3, CALR, CHRM2, PRNP

Link: http://amigo.geneontology.org/amigo/term/GO:0055080
